microRNA set: chorio-allantoic fusion (GO:0060710)
Species: Mus musculus
Database: miEAA, GO Annotations indirect mature

microRNAs (26):
- mmu-miR-466i-3p
- mmu-miR-181a-5p
- mmu-miR-706
- mmu-miR-7b-5p
- mmu-miR-337-3p
- mmu-miR-30e-5p
- mmu-miR-338-5p
- mmu-miR-150-5p
- mmu-miR-758-3p
- mmu-miR-466f-3p
- mmu-miR-338-3p
- mmu-miR-9-5p
- mmu-miR-212-5p
- mmu-miR-203-3p
- mmu-miR-340-5p
- mmu-miR-466m-3p
- mmu-miR-5107-5p
- mmu-miR-466o-3p
- mmu-miR-128-3p
- mmu-let-7b-5p
- mmu-miR-449a-5p
- mmu-miR-3108-5p
- mmu-let-7e-5p
- mmu-miR-362-3p
- mmu-miR-26b-5p
- mmu-miR-329-3p
